# PMC3102637-1471-2105-12-99-S2.XLSX-11 Sigpathways In AA P 0 001-Unnamed 65 TEAD1

Organism: Homo sapiens
Source: Enrichr library Rummagene transcription factors
Set type: gene sets mined from supplementary tables of open-access papers
Resource: https://rummagene.com/

Genes (10):
- IBSP (integrin binding sialoprotein)
- S1PR1 (sphingosine-1-phosphate receptor 1)
- PLA2G1B (phospholipase A2 group IB)
- CALM1 (calmodulin 1)
- ABLIM1 (actin binding LIM protein 1)
- PLCB4 (phospholipase C beta 4)
- CACNB1 (calcium voltage-gated channel auxiliary subunit beta 1)
- EZR (ezrin)
- PLA2G2F (phospholipase A2 group IIF)
- ITPKA (inositol-trisphosphate 3-kinase A)

Study: PMC3102637
